# cfa-miR-155

Organism: Canis lupus familiaris
Source: miRDB v6.0
Method: targets predicted by MirTarget, scored from 50 to 100; a score above 80 is most likely real

Predicted targets, score 80 to 90 (75):
- HBP1 (HMG-box transcription factor 1)
- FAM135A (family with sequence similarity 135 member A)
- KLK10 (kallikrein related peptidase 10)
- RPS6KB1 (ribosomal protein S6 kinase B1)
- NDUFS1 (NADH:ubiquinone oxidoreductase core subunit S1)
- RAB11FIP2 (RAB11 family interacting protein 2)
- POU2F1 (POU class 2 homeobox 1)
- PICALM (phosphatidylinositol binding clathrin assembly protein)
- LYSMD3 (LysM domain containing 3)
- MYO1D (myosin ID)
- DYNC1I1 (dynein cytoplasmic 1 intermediate chain 1)
- TOMM20 (translocase of outer mitochondrial membrane 20)
- PAXBP1 (PAX3 and PAX7 binding protein 1)
- KDM2A (lysine demethylase 2A)
- TBC1D15 (TBC1 domain family member 15)
- H3-3A (H3.3 histone A)
- FMO5 (flavin containing dimethylaniline monoxygenase 5)
- HNRNPA3 (heterogeneous nuclear ribonucleoprotein A3)
- JADE1 (jade family PHD finger 1)
- PTPN2 (protein tyrosine phosphatase non-receptor type 2)
- MYBL1 (MYB proto-oncogene like 1)
- PKIA (cAMP-dependent protein kinase inhibitor alpha)
- ARVCF (ARVCF delta catenin family member)
- GTF2H3 (general transcription factor IIH subunit 3)
- INPP5E (inositol polyphosphate-5-phosphatase E)
- PALD1 (phosphatase domain containing paladin 1)
- UBE2Q2 (ubiquitin conjugating enzyme E2 Q2)
- GPM6B (glycoprotein M6B)
- ITK (IL2 inducible T cell kinase)
- PNPO (pyridoxamine 5'-phosphate oxidase)
- CBL (Cbl proto-oncogene)
- SPI1 (Spi-1 proto-oncogene)
- GNAS (GNAS complex locus)
- PSIP1 (PC4 and SFRS1 interacting protein 1)
- CSNK1G2 (casein kinase 1 gamma 2)
- ELL2 (elongation factor for RNA polymerase II 2)
- ATRNL1 (attractin like 1)
- MAP3K14 (mitogen-activated protein kinase kinase kinase 14)
- LSM14A (LSM14A mRNA processing body assembly factor)
- RCN2 (reticulocalbin 2)
- MYO10 (myosin X)
- KLHL31 (kelch like family member 31)
- VMA21 (vacuolar ATPase assembly factor VMA21)
- SYT10 (synaptotagmin 10)
- BRWD3 (bromodomain and WD repeat domain containing 3)
- DIPK1A (divergent protein kinase domain 1A)
- LOC100688011 (coiled-coil domain-containing protein 121-like)
- TAPT1 (transmembrane anterior posterior transformation 1)
- ZBTB16 (zinc finger and BTB domain containing 16)
- GOLPH3L (golgi phosphoprotein 3 like)
- C20H3orf18 (chromosome 20 C3orf18 homolog)
- DNAJB1 (DnaJ heat shock protein family (Hsp40) member B1)
- ACTA1 (actin alpha 1, skeletal muscle)
- C27H12orf71 (chromosome 27 C12orf71 homolog)
- TAB2 (TGF-beta activated kinase 1 (MAP3K7) binding protein 2)
- SELENOF (selenoprotein F)
- AICDA (activation induced cytidine deaminase)
- TMC7 (transmembrane channel like 7)
- UBQLN1 (ubiquilin 1)
- WEE1 (WEE1 G2 checkpoint kinase)
- KALRN (kalirin RhoGEF kinase)
- CHAF1A (chromatin assembly factor 1 subunit A)
- FSD1L (fibronectin type III and SPRY domain containing 1 like)
- CA13 (carbonic anhydrase 13)
- E2F2 (E2F transcription factor 2)
- SACK1D (scaffolding CK1 anchoring protein D)
- RAPGEF2 (Rap guanine nucleotide exchange factor 2)
- TMIGD1 (transmembrane and immunoglobulin domain containing 1)
- TRIP13 (thyroid hormone receptor interactor 13)
- HIVEP2 (HIVEP zinc finger 2)
- TRPS1 (transcriptional repressor GATA binding 1)
- AKAP10 (A-kinase anchoring protein 10)
- SLITRK6 (SLIT and NTRK like family member 6)
- CSF1R (colony stimulating factor 1 receptor)
- ZBTB38 (zinc finger and BTB domain containing 38)

Predicted targets, score 90 to 100 (31):
ALDH1A1, ANTXR2, APPL2, ARL5B, ATXN1L, BOC, BSDC1, C37H2orf80, C9H17orf75, CP, DET1, DTL, ETS1, FBXO33, FOS, HTR1E, JARID2, MAP3K7, MPEG1, NFE2L2, PCDH9, RREB1, SERPINB2, SMAD2, TSHZ3,
TTLL7, UBXN2B, ZBTB41, ZDHHC20, ZIC3, ZNF652

Transcript models since retired from RefSeq, score 80 or more (182):
XM_014112503, XM_014120759, XM_005640994, XM_546261, XM_014110909, XM_005625956, XM_005634526, XM_014117425, XM_535028, XM_014122223, XM_005621916, XM_005616760, XM_014119393, XM_014109378, XM_014112504, XM_014112507, XM_014116665, XM_014117898, XM_005627039, XM_014115598, XM_005640351, XM_005622832, XM_014113162, XM_014110268, XM_014115681,
XM_014118027, XM_005639579, XM_014108583, XM_005637848, XM_014118930, XM_014109539, XM_014110568, XM_014109973, XM_014111645, XM_005619755, XM_014120254, XM_014111764, XM_005637037, XM_014121437, XM_005618348, XM_005627600, XM_014119394, XM_848323, XM_014110585, XM_014108459, XM_014122436, XM_014119990, XM_005639714, XM_541145, XM_848855,
XM_014112502, XM_014109008, XM_005615761, XM_014117422, XM_014117781, XM_005627037, XM_014117433, XM_005618461, XM_014118592, XM_005622831, XM_005618211, XM_005624365, XM_005633298, XM_005640018, XM_014111762, XM_014118106, XM_005639578, XM_005626651, XM_005618554, XM_005638026, XM_005637844, XM_005638474, XM_005636576, XM_014109005, XM_014110264,
XM_014112506, XM_014113291, XM_014111644, XM_535503, XM_014111128, XM_014112505, XM_014113163, XM_014121436, XM_014113164, XM_859534, XM_005638062, XM_005639577, XM_014117438, XM_005627034, XM_005634527, XM_005633299, XM_005639833, XM_005615503, XM_014120711, XM_014107742, XM_003433553, XM_014116761, XM_005631807, XM_014110266, XM_014121043,
XM_005637843, XM_005630286, XM_014112499, XM_005633297, XM_014119400, XM_014110586, XM_014120255, XM_014117779, XM_005640574, XM_005626654, XM_543126, XM_005639576, XM_014111633, XM_014118028, XM_005637845, XM_014112872, XM_014122028, XM_014115427, XM_005638060, XM_005641188, XM_005640013, XM_005619569, XM_014119395, XM_005641187, XM_014116017,
XM_014110267, XM_014117784, XM_014117783, XM_014114117, XM_014117436, XM_005634334, XM_005622295, XM_005634332, XM_014118591, XM_005636577, XM_547295, XM_014112730, XM_005629385, XM_014113409, XM_014122435, XM_005618848, XM_861095, XM_005629387, XM_014109006, XM_005622830, XM_014117428, XM_014111710, XM_005641189, XM_005634333, XM_005639580,
XM_014117782, XM_014115081, XM_014118107, XM_014106503, XM_014106549, XM_005616884, XM_539574, XM_005640993, XM_005618460, XM_014119397, XM_014107350, XM_005627035, XM_005618456, XM_003434072, XM_014111126, XM_005639713, XM_014110262, XM_014109009, XM_014109007, XM_014111761, XM_014112508, XM_005631412, XM_014117292, XM_005622630, XM_014106499,
XM_014111763, XM_014117780, XM_014106504, XM_014110265, XM_005637036, XM_005621501, XM_014119396
